Myofibroblasts, NA
Homo sapiens, singleCellBase

Papers: Intra-and Inter-cellular Rewiring of Human Colon during Uicerative Colitis
Tissue: NA

Markers, PMID 31348891 (41):
HSD17B6 ACTG2 FAT4 SPESP1 FBXL7 CNN1 ACTA2 LGALS1 PDLIM3 PLN AC131025.8 MYL9 IGFBP7 NPNT LINC03138 TPM2 LRRC17 NEXN MYH11 HHIP DCX TGFB1I1 TAGLN PCDH7 LMOD1
CAVIN3 KCNMB1 MFAP5 RBPMS2 CES1 RERG HHIP-AS1 AOC3 SYNPO2 MYLK OSR1 SOSTDC1 SYT10 DIO2 DES MIR145
